Gene set: Hypohidrosis
Species: Homo sapiens
Database: Enrichr library Jensen DISEASES
Set type: genes associated with a disease
Resource: http://diseases.jensenlab.org/

Genes (12):
EDAR, COG6, STX6, FAM111B, SATB2, NAA50, KRT24, TP63, EDA, KRT14, GLA, RIPK4
